microRNA: rno-miR-122b
Species: Rattus norvegicus
Database: miRDB v6.0
Method: targets predicted by MirTarget, scored from 50 to 100; a score above 80 is most likely real

Predicted targets, score 80 to 90 (27):
Adgrb3, Arf3, Ddx4, Dr1, Enpp2, Gen1, Ggt5, Ing2, Ip6k1, Kctd10, Kctd8, Mrps14, Ms4a8, Nsg2, Phyhipl, Pitpna, Plekha3, Ppt1, Sele, Slc6a4, Slfn4, Smarca2, Ss18, Tmx4, Ublcp1,
Usp1, Zfp385b

Predicted targets, score 90 to 100 (10):
- Hook3 (hook microtubule-tethering protein 3)
- Itpr3 (inositol 1,4,5-trisphosphate receptor, type 3)
- Lin54 (lin-54 DREAM MuvB core complex component)
- Lmo4 (LIM domain only 4)
- Lmx1a (LIM homeobox transcription factor 1 alpha)
- Nfkbia (NFKB inhibitor alpha)
- Sorl1 (sortilin related receptor 1)
- Spopfm2l2 (speckle-type BTB/POZ protein family member 2 like 1)
- Srsf2 (serine and arginine rich splicing factor 2)
- Strn3 (striatin 3)
